Organism: Saccharomyces cerevisiae S288C
Source: Alliance of Genome Resources disease annotations
Evidence codes: IEA electronic annotation; IMP mutant phenotype; ISS sequence or structural similarity

Associated genes (106):
- AAC1 (ADP/ATP carrier protein AAC1): implicated via orthology, IEA based on sesB (Dme)
- AAC3 (ADP/ATP carrier protein AAC3): implicated via orthology, IEA based on sesB (Dme)
- AAT1 (aspartate transaminase AAT1): marker via orthology, IEA based on Got2 (Rno)
- AAT2 (aspartate transaminase AAT2): marker via orthology, IEA based on Got1 (Rno)
- ACT1 (actin): marker via orthology, IEA based on Actb (Rno)
- ALG14 (N-acetylglucosaminyldiphosphodolichol N-acetylglucosaminyltransferase anchoring subunit ALG14): implicated via orthology, IEA based on ALG14 (Hsa)
- AVT5 (amino acid transporter): marker via orthology, IEA based on Slc38a1 (Rno)
- BI2 (cytochrome b mRNA maturase bI2): marker via orthology, IEA based on Mt-cyb (Rno)
- BI3 (cytochrome b mRNA maturase bI3): marker via orthology, IEA based on Mt-cyb (Rno)
- BI4 (intron-encoded RNA maturase bI4): marker via orthology, IEA based on Mt-cyb (Rno)
- BNI1 (formin BNI1): implicated via orthology, IEA based on DIAPH1 (Hsa)
- BNR1 (formin BNR1): implicated via orthology, IEA based on DIAPH1 (Hsa)
- BPT1 (ATP-binding cassette bilirubin transporter BPT1): implicated via orthology, IEA based on Abcc2 (Rno)
- BRO1 (Bro1p): implicated via orthology, IEA based on PTPN23 (Hsa)
- CCH1 (calcium channel protein CCH1): implicated via orthology, IEA based on cac (Dme), para (Dme) | marker via orthology, IEA based on Cacna1d (Rno)
- CKI1 (bifunctional choline kinase/ethanolamine kinase CKI1): implicated via orthology, IEA based on CHKA (Hsa) | implicated, ISS based on CHKA (Hsa) PMID:35202461
- CLB1 (B-type cyclin CLB1): marker via orthology, IEA based on Ccnb1 (Rno)
- CLB2 (B-type cyclin CLB2): marker via orthology, IEA based on Ccnb1 (Rno)
- CLB3 (B-type cyclin CLB3): marker via orthology, IEA based on Ccnb1 (Rno)
- CLB4 (B-type cyclin CLB4): marker via orthology, IEA based on Ccnb1 (Rno)
- CLB5 (B-type cyclin CLB5): marker via orthology, IEA based on Ccnb1 (Rno)
- CLB6 (B-type cyclin CLB6): marker via orthology, IEA based on Ccnb1 (Rno)
- COB (cytochrome b): marker via orthology, IEA based on Mt-cyb (Rno)
- CPR1 (peptidylprolyl isomerase CPR1): implicated via orthology, IEA based on Ppia (Rno)
- CPR3 (peptidylprolyl isomerase CPR3): implicated via orthology, IEA based on Ppia (Rno)
- CTR2 (low-affinity Cu transporter): implicated via orthology, IEA based on SLC31A1 (Hsa)
- DCI1 (putative dodecenoyl-CoA isomerase DCI1): implicated via orthology, IEA based on Cdyl (Mmu)
- DED81 (asparagine--tRNA ligase DED81): implicated via orthology, IEA based on NARS1 (Hsa)
- DYN1 (dynein heavy chain): implicated via orthology, IEA based on dhc-1 (Cel)
- DYS1 (deoxyhypusine synthase): implicated via orthology, IEA based on DHPS (Hsa)
- ECI1 (dodecenoyl-CoA isomerase): implicated via orthology, IEA based on Cdyl (Mmu)
- EKI1 (bifunctional choline kinase/ethanolamine kinase EKI1): implicated via orthology, IEA based on CHKA (Hsa)
- ENO1 (phosphopyruvate hydratase ENO1): marker via orthology, IEA based on Eno2 (Rno)
- ENV9 (Env9p): implicated via orthology, IEA based on Wwox (Rno)
- EXO70 (GTP-Rho binding exocyst subunit EXO70): implicated via orthology, IEA based on EXOC7 (Hsa)
- EXO84 (exocyst subunit EXO84): implicated via orthology, IEA based on EXOC8 (Hsa)
- FAU1 (5-formyltetrahydrofolate cyclo-ligase): implicated via orthology, IEA based on MTHFS (Hsa)
- GAB1 (GPI-anchor transamidase subunit GAB1): implicated via orthology, IEA based on PIGU (Hsa)
- GDH1 (glutamate dehydrogenase (NADP(+)) GDH1): marker via orthology, IEA based on Glud1 (Rno)
- GDH3 (glutamate dehydrogenase (NADP(+)) GDH3): marker via orthology, IEA based on Glud1 (Rno)
- GEF1 (Gef1p): implicated via orthology, IEA based on CLCN3 (Hsa)
- GLN1 (glutamate--ammonia ligase): implicated via orthology, IEA based on Glul (Rno)
- GLN4 (glutamine--tRNA ligase): implicated via orthology, IEA based on QARS1 (Hsa)
- GPI14 (glycosylphosphatidylinositol-alpha 1,4 mannosyltransferase I): implicated via orthology, IEA based on PIGM (Hsa)
- GPI15 (phosphatidylinositol N-acetylglucosaminyltransferase GPI15): implicated via orthology, IEA based on PIGH (Hsa)
- HEM2 (porphobilinogen synthase HEM2): marker via orthology, IEA based on Alad (Rno)
- HMS1 (Hms1p): marker via orthology, IEA based on Srebf2 (Rno)
- HOS4 (Hos4p): implicated via orthology, IEA based on Ank2 (Dme)
- HST1 (histone deacetylase HST1): marker via orthology, IEA based on SIRT1 (Hsa), Sirt1 (Rno)
- HUL4 (putative E3 ubiquitin-protein ligase HUL4): implicated via orthology, IEA based on UBE3A (Hsa)
- KAR2 (Hsp70 family ATPase KAR2): marker via orthology, IEA based on Hspa5 (Rno)
- KEX2 (kexin KEX2): marker via orthology, IEA based on Pcsk1 (Rno)
- LNP1 (Lnp1p): implicated via orthology, IEA based on LNPK (Hsa)
- LSB6 (1-phosphatidylinositol 4-kinase LSB6): implicated via orthology, IEA based on PI4K2A (Hsa)
- LTE1 (mitotic regulator LTE1): marker via orthology, IEA based on Rasgrf1 (Rno)
- MIP1 (DNA-directed DNA polymerase gamma MIP1): implicated via orthology, IEA based on POLG (Hsa)
- MRPS12 (mitochondrial 37S ribosomal protein uS12m MRPS12): implicated via orthology, IEA based on tko (Dme)
- MSH2 (mismatch repair ATPase MSH2): marker via orthology, IEA based on Msh2 (Rno)
- NTO1 (Nto1p): marker via orthology, IEA based on Brd1 (Rno)
- NUC1 (ribonuclease): marker via orthology, IEA based on Endog (Rno)
- NUS1 (ditrans,polycis-polyprenyl diphosphate synthase): implicated via orthology, IEA based on Tango14 (Dme)
- PDE2 (3',5'-cyclic-nucleotide phosphodiesterase PDE2): marker via orthology, IEA based on Pde4a (Rno)
- PET9 (ADP/ATP carrier protein PET9): implicated via orthology, IEA based on sesB (Dme)
- PHO85 (cyclin-dependent serine/threonine-protein kinase PHO85): implicated via orthology, IEA based on cdk-5 (Cel)
- PHO87 (SPX domain-containing inorganic phosphate transporter): implicated via orthology, IEA based on Indy (Dme)
- PHO90 (SPX domain-containing inorganic phosphate transporter): implicated via orthology, IEA based on Indy (Dme)
- PHO91 (Pho91p): implicated via orthology, IEA based on Indy (Dme)
- PML1 (Pml1p): implicated via orthology, IEA based on SNIP1 (Hsa)
- POR1 (porin POR1): implicated via orthology, IEA based on Vdac1 (Rno)
- POR2 (putative porin POR2): implicated via orthology, IEA based on Vdac1 (Rno), Vdac2 (Rno)
- PTP3 (tyrosine protein phosphatase PTP3): marker via orthology, IEA based on Ptprz1 (Rno)
- PUF3 (mRNA-binding protein PUF3): implicated via orthology, IEA based on PUM1 (Hsa)
- RHO2 (Rho family GTPase RHO2): implicated via orthology, IEA based on mig-2 (Cel)
- RIP1 (ubiquinol--cytochrome-c reductase catalytic subunit RIP1): marker via orthology, IEA based on Uqcrfs1 (Rno)
- RNR1 (ribonucleotide-diphosphate reductase subunit RNR1): marker via orthology, IEA based on Rrm1 (Rno)
- RNR3 (ribonucleotide-diphosphate reductase subunit RNR3): marker via orthology, IEA based on Rrm1 (Rno)
- RPD3 (histone deacetylase RPD3): marker via orthology, IEA based on Hdac2 (Rno)
- RTN1 (Rtn1p): marker via orthology, IEA based on Rtn4 (Rno)
- SEC18 (AAA family ATPase SEC18): implicated via orthology, IEA based on comt (Dme)
- SEC7 (Arf family guanine nucleotide exchange factor SEC7): implicated via orthology, IEA based on ARFGEF1 (Hsa)
- SEC9 (Sec9p): implicated via orthology, IEA based on Snap25 (Dme)
- SHQ1 (Hsp90 cochaperone SHQ1): implicated via orthology, IEA based on SHQ1 (Hsa)
- SIR2 (NAD-dependent histone deacetylase SIR2): marker via orthology, IEA based on SIRT1 (Hsa), Sirt1 (Rno)
- SPO14 (phospholipase D): marker via orthology, IEA based on Pld1 (Rno), Pld2 (Rno)
- SPT14 (phosphatidylinositol N-acetylglucosaminyltransferase SPT14): implicated via orthology, IEA based on PIGA (Hsa)
- SST2 (GTPase-activating protein SST2): marker via orthology, IEA based on Rgs4 (Rno), Rgs8 (Rno) | implicated via orthology, IEA based on Rgs4 (Rno)
- STE6 (ATP-binding cassette a-factor transporter STE6): implicated via orthology, IEA based on ABCB1 (Hsa), Abcb1b (Rno)
- STV1 (H(+)-transporting V0 sector ATPase subunit a): implicated via orthology, IEA based on ATP6V0A1 (Hsa)
- TDH1 (glyceraldehyde-3-phosphate dehydrogenase (phosphorylating) TDH1): marker via orthology, IEA based on Gapdh (Rno)
- TDH2 (glyceraldehyde-3-phosphate dehydrogenase (phosphorylating) TDH2): marker via orthology, IEA based on Gapdh (Rno)
- TDH3 (glyceraldehyde-3-phosphate dehydrogenase (phosphorylating) TDH3): marker via orthology, IEA based on Gapdh (Rno)
- TEF2 (translation elongation factor EF-1 alpha): implicated, IMP PMID:28911200; ISS based on EEF1A2 (Hsa) PMID:28911200
- TOK1 (Tok1p): implicated via orthology, IEA based on sand (Dme)
- TOP1 (DNA topoisomerase 1): implicated via orthology, IEA based on Top1 (Dme)
- TOR1 (phosphatidylinositol kinase-related protein kinase TOR1): implicated via orthology, IEA based on MTOR (Hsa)
- TOR2 (phosphatidylinositol kinase-related protein kinase TOR2): implicated via orthology, IEA based on MTOR (Hsa)
- TRS23 (TRAPP subunit TRS23): implicated via orthology, IEA based on TRAPPC4 (Hsa)
- TYE7 (Tye7p): marker via orthology, IEA based on Srebf2 (Rno)
- UGA1 (4-aminobutyrate transaminase): implicated via orthology, IEA based on Abat (Rno)
- UGA2 (succinate-semialdehyde dehydrogenase (NAD(P)(+))): implicated via orthology, IEA based on Aldh5a1 (Mmu)
- VMA2 (H(+)-transporting V1 sector ATPase subunit B): implicated via orthology, IEA based on Atp6v1b2 (Mmu), Vha55 (Dme)
- VMA3 (H(+)-transporting V0 sector ATPase subunit c): implicated, ISS based on ATP6V0C (Hsa) PMID:36074901
- VPH1 (H(+)-transporting V0 sector ATPase subunit a): implicated via orthology, IEA based on ATP6V0A1 (Hsa)
- VPS30 (beclin 1): marker via orthology, IEA based on Becn1 (Rno)
- YCF1 (ATP-binding cassette glutathione S-conjugate transporter YCF1): implicated via orthology, IEA based on Abcc2 (Rno)
- YSH1 (cleavage polyadenylation factor subunit YSH1): implicated via orthology, IEA based on CPSF3 (Hsa)

Further genes annotated to more specific terms (147):
UGP1, SRT1, ADO1, YLL053C, CDC9, VPS73, SPC97, SEC1, SRB4, MDH2, YHP1, PKC1, SSO1, COF1, INP52, GPI18, FZO1, SMC1, CDH1, NPR2, HES1, MCD4, YGK3, APM4, TIF2,
RAV2, APL6, RSP5, AQY1, ECM14, GPI17, AVT1, ECM30, AGC1, NHX1, HAM1, IME2, TIF1, TCA17, HTA1, OGG1, VVS1, GPA2, LAC1, IDH2, TNA1, YHL012W, SSN3, PDX3, SLM3,
DIC1, VMA11, CNA1, SMP1, INP53, IDH1, ARP7, GPI10, ARV1, HIT1, SOA1, SSA3, UBP2, GPI19, VMA1, MSR1, IDP2, TAF14, SER33, MDH1, YIP1, TRM82, AIM10, RAV1, APS1,
ADK1, PER1, ALA1, SOD2, SER3, VPS1, PKP2, YVC1, ARP4, ALG13, BDF2, DAL5, GPI8, CDC24, THI73, GPI16, SNF8, TEL1, NPR3, ADP1, IDP3, GPA1, PAC1, SPO20, SET1,
RAT1, MSF1, YIM1, RER2, CDC42, SER1, GWT1, SSA1, SEC17, CMP2, SEC31, BNI4, BOS1, ABP1, CSC1, IML1, GPI2, SSM4, DAL1, YPL088W, RIM11, HMX1, MDH3, INP51, PLC1,
GSY2, TPP1, BDF1, URA2, WHI2, KES1, VAS1, CHD1, PAC2, GCD11, RLM1, GUF1, SSA2, GPI1, YOS1, COY1, PKP1, GSY1, YBL036C, MRK1, SSA4, TEF1

Disease: epilepsy
A brain disease that is characterized by the occurrance of at least two unprovoked seizures resulting from a persistent epileptogenic abnormality of the brain that is able to spontaneously generate paroxysmal activity and typically manifested by sudden brief episodes of altered or diminished consciousness, involuntary movements, or convulsions.
Identifier: DOID:1826
Synonyms: aura; auras; awakening epilepsy; convulsions; cryptogenic epilepsies; cryptogenic epilepsy
Parent terms: is a brain disease
Child terms with annotated genes: electroclinical syndrome (89); Baraitser-Winter syndrome (1); MEHMO syndrome (1); syndromic X-linked intellectual disability Hedera type (1); Christianson syndrome (1); autosomal dominant intellectual developmental disorder 60 with seizures (1); neurodevelopmental disorder with hypotonia, stereotypic hand movements, and impaired language (2); neurodevelopmental disorder with language delay and seizures (1); neurodevelopmental disorder with hypotonia and speech delay (2); neurodevelopmental disorder with hypotonia, language delay, and skeletal defects with or without seizures (1); Halperin-Birk syndrome (1); microcephaly, epilepsy, and diabetes syndrome (2); autosomal recessive spinocerebellar ataxia 12 (1); developmental delay and seizures with or without movement abnormalities (2); microcephaly, growth deficiency, seizures, and brain malformations (1); complex cortical dysplasia with other brain malformations 15 (1); branched-chain keto acid dehydrogenase kinase deficiency (2); pyridoxamine 5'-phosphate oxidase deficiency (1); Kohlschutter-Tonz syndrome (9); visual epilepsy (19); status epilepticus (38); generalized epilepsy (16); focal epilepsy (25); Drug Resistant Epilepsy (1); Myoclonic Epilepsies (17); Glycosylphosphatidylinositol Deficiency (10); Febrile Seizures (4); early-onset epilepsy (4)
